Organism: Mus musculus
Source: miEAA, miRWalk GO mature

microRNAs (19):
- mmu-miR-425-5p
- mmu-miR-362-5p
- mmu-miR-141-3p
- mmu-miR-1a-3p
- mmu-miR-9-5p
- mmu-miR-122-5p
- mmu-miR-301b-3p
- mmu-miR-340-5p
- mmu-miR-155-5p
- mmu-miR-21a-5p
- mmu-miR-34b-5p
- mmu-miR-297a-5p
- mmu-miR-324-3p
- mmu-miR-758-3p
- mmu-miR-181a-5p
- mmu-miR-125b-5p
- mmu-miR-15a-5p
- mmu-miR-149-5p
- mmu-miR-24-3p

microRNA set: GO0071902 positive regulation of protein serine threonine kinase activity
